# NAD-dependent protein demyristoylase activity

Organism: Mus musculus
Source: Gene Ontology annotations
Aspect: molecular function
Evidence codes: IEA electronic annotation; ISO sequence orthology; ISS sequence or structural similarity

Catalysis of the reaction: N6-tetradecanoyl-L-lysyl-[protein] + NAD+ + H2O = tetradecanoyl-ADP-D-ribose + L-lysyl-[protein] + nicotinamide.

Genes annotated directly (2):
- Sirt2 (sirtuin 2): enables, ISS; IEA; ISO
- Sirt6 (sirtuin 6): enables, ISS; IEA; ISO

Identifier: GO:0140773
Parent terms: is a acyltransferase activity, transferring groups other than amino-acyl groups
